# hemimelia

Organism: Mus musculus
Source: Mouse Genome Informatics, Mammalian Phenotype annotations of single-gene genotypes

congenital absence of part of an extremity, such as absent fibula with the tibia present

Genes whose perturbation gives this phenotype (7):
- Dh (dominant hemimelia): Dh/Dh<+> PMID:14444358; Dh/Dh<+> PMID:10590396
- Gli3 (GLI-Kruppel family member GLI3): Gli3<tm1.2Zllr>/Gli3<tm1.2Zllr> PMID:23792766
- Spgl: Spgl/Spgl
- Ssq (sasquatch): Ssq/Ssq PMID:10021368
- Wnt7a (WNT family member 7A): Wnt7a<px-r>/Wnt7a<px-r>; Wnt7a<px-J>/Wnt7a<px-J>; Wnt7a<px-2J>/Wnt7a<px-2J>
- Xpl (X-linked polydactyly): Xpl/Y PMID:7391545; Xpl/Xpl<+> PMID:7391545
- Zbtb16 (zinc finger and BTB domain containing 16): Zbtb16<lu-3J>/Zbtb16<lu-3J>

Identifier: MP:0008985
Parent terms: is a abnormal limb morphology
